Organism: Drosophila melanogaster
Source: Alliance of Genome Resources disease annotations
Evidence codes: IEA electronic annotation

Associated genes (1):
- Fmr1 (Fragile X messenger ribonucleoprotein 1): implicated via orthology, IEA based on FMR1 (Hsa), Fmr1 (Mmu)

Disease: fragile X-associated tremor/ataxia syndrome
A X-linked hereditary ataxia that is characterized by adult-onset progressive intention tremor and gait ataxia, has material basis in expanded trinucleotide repeat of the FMR1 gene that results in a toxic gain of function of FMR1 RNA.
Identifier: DOID:0050879
Synonyms: Fragile X Tremor Ataxia Syndrome; FXTAS; FXTAS syndrome
Parent terms: is a X-linked hereditary ataxia; is a fragile X syndrome; is a Tremor
